skeletal muscle thin filament assembly (GO:0030240)
Rattus norvegicus, miEAA, GO Annotations indirect mature

microRNAs (1):
- rno-miR-378a-5p
